Infectious arthritis
Homo sapiens, Enrichr library Rare Diseases GeneRIF Gene Lists

Set type: genes associated with a disease
Resource: https://www.ncbi.nlm.nih.gov/gene/about-generif

Genes (160):
CHIT1, PADI2, FOXO3, IL18, TNFAIP3, LECT2, CRYGD, IL10, CD14, PSMB8, TNFSF13, FURIN, KLRK1, FCGR2B, JUN, SLC2A3, PSMB9, KIR3DL2, IL23A, SEPTIN2, TNF, PLAUR, CBFB, MBL2, LACC1,
MMP1, MKNK2, CD46, TIRAP, BACH2, ZFP36, TRAF3IP2, NLRP3, CD247, RHBDF2, CXCL8, NCR3, FCGR2A, IL12B, TRIM28, CCL2, IL33, SAA1, APOH, FCRL3, IL1B, IL6R, STING1, PADI4, LILRB1,
STAT1, MTOR, IL27, EIF4E, TRB, HLA-B, IL6, LTF, CD28, TLR2, PTGS2, COMP, TBX21, SEMA4D, KLRB1, STAT5A, CALCA, ABCA12, DOCK8, HLA-C, NCR2, NOS3, C3, TLR8, FPR2,
CYP1A1, F2, CXCL5, PTGS1, SLC11A1, UHRF1, STAT5B, HMGB1, OTULIN, CD163, TSLP, KIT, S100A9, ANGPT1, TAB2, STAT3, VDR, SERPIND1, BDKRB2, TNFSF13B, TIMP1, SLPI, MMP9, TNFRSF1A, IL21,
HSPD1, SEMA4A, CYTL1, DEK, HAMP, CRP, IHH, CCR5, TAB3, MVK, FCN2, IFNL3, CXCL10, MMP13, CD276, CHI3L1, TREM1, IL17A, TNFRSF13B, IDO1, IFNG, FASLG, TLR4, DEFB4A, IL32,
SOD2, FCGR3B, MAPK1, MIF, RHBDF1, PSTPIP1, MAPK14, COL18A1, MIR30A, VWF, ADORA3, HLA-DRB4, FOXP3, PTPN22, FCGR3A, HLA-DRB1, H19, TNFSF11, S100A8, LST1, TGFB1, CD4, RELA, FCGR1A, RPS27A,
MKNK1, HSP90AA1, FKBP5, TLR1, PTPRK, TLR9, IRAK2, ADAM17, PFN1, CXCL11
